Gene list: MP_ABNORMAL_PERITONEAL_MACROPHAGE_MORPHOLOGY
Species: Mus musculus
Database: MSigDB 2026.2.Mm, Mammalian Phenotype Ontology
Description: any structural anomaly of a mononuclear phagocyte that develops from bone marrow precursors but is resident in the peritoneum
Exact source: MP:0008244

Members (5):
Lmna, Xdh, Pld4, Ccr6, Pcsk1
